Premature Bone Ossification MP:0003416
Mus musculus, Enrichr library MGI Mammalian Phenotype Level 4 2024

Set type: genes associated with a phenotype
Resource: http://www.informatics.jax.org/

Genes (10):
Cav1 Cnn1 Fgf9 Igf2r Ltbp3 Prdm16 Pthlh Samd1 Thbs3 Xylt1
